# oligopeptide transmembrane transport

Organism: Schizosaccharomyces pombe
Source: Gene Ontology annotations
Aspect: biological process
Evidence codes: IEA electronic annotation

The process in which an oligopeptide is transported across a membrane. Oligopeptides are molecules that contain a small number (2 to 20) of amino-acid residues connected by peptide linkages.

Genes annotated directly (2):
- opt3 (OPT oligopeptide transporter family protein): involved in, IEA
- mam1 (M-factor transmembrane transporter Mam1): involved in, IEA

Further genes annotated to more specific terms (8):
abc2 abc4 hmt1 isp4 mdl1 mtm1 pgt1 ptr2

Identifier: GO:0035672
Synonyms: oligopeptide membrane transport
Parent terms: is a oligopeptide transport; is a transmembrane transport
Child terms with annotated genes: dipeptide transmembrane transport (1); tripeptide transmembrane transport (6); phytochelatin 2 import into vacuole (3); oligopeptide export from mitochondrion (1); oligopeptide import across plasma membrane (3)
